Organism: Schizosaccharomyces pombe
Source: Gene Ontology annotations
Aspect: molecular function
Evidence codes: IBA biological aspect of ancestor; IDA direct assay

Genes annotated directly (3):
- dbl8 (ATP-dependent RNA helicase Dbl8): enables, IBA
- sen1 (helicase Sen1): enables, IBA
- reb1: enables, IDA PMID:25849502

GO term: transcription termination site sequence-specific DNA binding
Binding to a sequence of DNA that promotes termination by RNA polymerase. The transcribed region might be described as a gene, cistron, or operon.
Identifier: GO:0001147
Parent terms: is a transcription cis-regulatory region binding
